ZNF239 (zinc finger protein 239)
Homo sapiens, TFLink, small- and large-scale evidence

Targets (36):
ADGRG1, AP1M1, ARSG, BEAN1, CASC3, CCN1, CNBD2, CNN2, CXXC5, DTX1, ERCC1, GSTCD, INTS12, JSRP1, LRRC59, MAN1C1, MAPT, MMP25, MTFR1, NCOR2, NIBAN3, RBP3, RTEL1, SCAND1, SEC14L5,
SH2B3, SH2D5, SLC16A6, SMG7, STAT6, STMN3, TM7SF2, TMEM94, ZDHHC2, ZKSCAN2, ZNF579
